serine and glycine biosynthesis
Homo sapiens, Harmonizome dataset HumanCyc Pathways

Link: http://humancyc.org/HUMAN/NEW-IMAGE?type=PATHWAY&object=SER-GLYSYN-PWY
Set type: pathway
Association: protein-pathway associations from curated pathways
Measurement: association by literature curation

Genes (7):
PHGDH PSAT1 PSPH SHMT1 SHMT2 SRR VPS29
